Relations of Homo sapiens SF3B3 in curated interaction databases, through Pathway Commons (part 2 of 2)

SF3B3 interacts with SLFN5 (BioGRID) [PMID 33961781]; SMAD5 (IntAct/BioGRID) [PMID 21900206]; SMARCA4 (BioGRID/HPRD) [PMID 11013263, 35831314]; SMARCAD1 (BioGRID) [PMID 21549307]; SMARCB1 (BioGRID/HPRD) [PMID 11013263, 35831314]; SMARCC1 (BioGRID/HPRD) [PMID 11013263, 16055720, 35831314]; SMARCC2 (BioGRID/HPRD) [PMID 11013263, 16055720, 35831314]; SMARCE1 (HPRD) [PMID 16055720]; SMC1A (BioGRID) [PMID 22939629, 26344197, 31010829]; SMC3 (BioGRID) [PMID 26344197, 31010829]; SMG8 (BioGRID) [PMID 33961781]; SMNDC1 (IntAct/BioGRID/HPRD) [PMID 12234937, 17353931, 35831314]; SMU1 (BioGRID) [PMID 22939629]; SNAI1 (BioGRID) [PMID 29331416]; SNIP1 (IntAct/BioGRID) [PMID 30404004, 33509932]; SNRNP200 (IntAct/BioGRID/HPRD) [PMID 15848144, 22939629, 25849387, 33509932]; SNRNP25 (BioGRID) [PMID 35271311]; SNRNP40 (IntAct) [PMID 33509932]; SNRPA (BioGRID) [PMID 22939629, 35271311]; SNRPA1 (IntAct/BioGRID/HPRD) [PMID 12234937, 15848144, 22939629, 26186194, 26344197, 28514442 and 3 more]; SNRPB (IntAct/BioGRID/HPRD) [PMID 12234937, 33509932, 33961781, 35271311, 35831314]; SNRPB2 (BioGRID/HPRD) [PMID 12234937, 22939629, 33961781, 35271311, 35831314]; SNRPC (BioGRID) [PMID 35271311]; SNRPD1 (IntAct/BioGRID/HPRD) [PMID 12234937, 22939629, 26344197, 33509932, 35271311, 35831314]; SNRPD2 (IntAct/BioGRID/HPRD) [PMID 12234937, 22939629, 26344197, 33509932, 35271311, 35831314].
SF3B3 interacts with SNRPD3 (IntAct/BioGRID/HPRD) [PMID 12234937, 26344197, 33509932, 35831314]; SNRPE (IntAct/BioGRID/HPRD) [PMID 12234937, 28514442, 33509932, 33961781, 35831314]; SNRPF (IntAct/BioGRID) [PMID 33509932, 35271311]; SNRPG (IntAct/HPRD) [PMID 12234937, 33509932]; SNRPN (IntAct) [PMID 17353931]; SNW1 (IntAct/BioGRID) [PMID 20467437, 33509932]; SOD1 (IntAct) [PMID 32814053]; SPDL1 (BioGRID) [PMID 22939629, 30258100]; SPTAN1 (BioGRID) [PMID 26344197]; SRCAP (BioGRID) [PMID 35831314]; SREK1 (BioGRID/HPRD) [PMID 14559993]; SRP9 (BioGRID) [PMID 35271311]; SRRM1 (IntAct/BioGRID) [PMID 16159877, 33509932]; SRRM2 (IntAct/BioGRID) [PMID 16159877, 22939629, 33509932]; SRRT (BioGRID) [PMID 26344197]; SRSF1 (BioGRID/HPRD) [PMID 12234937, 15848144, 22939629, 35831314]; SRSF2 (BioGRID) [PMID 22939629]; SRSF7 (BioGRID) [PMID 22939629]; SSH3 (BioGRID) [PMID 33961781]; SSR3 (BioGRID) [PMID 22939629]; STAG1 (BioGRID) [PMID 31010829]; STAG2 (BioGRID) [PMID 31010829]; STAU1 (BioGRID) [PMID 36232890]; STIP1 (BioGRID) [PMID 33239621]; STOM (BioGRID) [PMID 22939629].
SF3B3 interacts with STOML2 (BioGRID) [PMID 22939629]; SUGP1 (BioGRID) [PMID 35271311]; SUGT1 (IntAct) [PMID 25036637]; SUPT20H (BioGRID) [PMID 35271311]; SUPT3H (BioGRID/HPRD) [PMID 11406595, 11564863, 12601814, 35271311]; SUPT7L (BioGRID/HPRD) [PMID 11564863, 35271311]; SUZ12 (BioGRID) [PMID 24457600]; SWSAP1 (IntAct) [PMID 31665741]; SYNCRIP (BioGRID) [PMID 26344197]; TADA1 (BioGRID/HPRD) [PMID 11564863, 35271311]; TADA2B (BioGRID) [PMID 35271311]; TADA3 (BioGRID/HPRD) [PMID 11406595, 11564863, 35271311]; TAF10 (BioGRID/HPRD) [PMID 11406595, 11564863, 12601814]; TAF12 (BioGRID/HPRD) [PMID 11406595, 11564863, 12601814, 35271311]; TAF15 (BioGRID) [PMID 29884807]; TAF2 (HPRD) [PMID 11406595, 12601814]; TAF4 (BioGRID/HPRD) [PMID 11406595, 12601814]; TAF5 (HPRD) [PMID 11406595, 12601814]; TAF5L (BioGRID/HPRD) [PMID 11406595, 11564863, 12601814, 35271311]; TAF6 (BioGRID/HPRD) [PMID 11406595, 12601814, 35831314]; TAF6L (BioGRID/HPRD) [PMID 11406595, 11564863, 12601814, 35271311]; TAF7 (BioGRID) [PMID 35831314]; TAF9 (BioGRID/HPRD) [PMID 11406595, 11564863, 12601814, 35271311]; TAF9B (BioGRID) [PMID 35271311]; TANGO6 (BioGRID) [PMID 33961781].
SF3B3 interacts with TARDBP (IntAct) [PMID 32814053]; TCEA1 (BioGRID) [PMID 17643375]; TCERG1 (BioGRID) [PMID 16055720, 22939629]; TCF7L2 (BioGRID) [PMID 33961781]; TCOF1 (HPRD) [PMID 15848144]; TEP1 (BioGRID) [PMID 33961781]; THRAP3 (BioGRID) [PMID 22939629]; TIPARP (BioGRID) [PMID 35439318]; TJAP1 (BioGRID) [PMID 22939629]; TMOD2 (BioGRID) [PMID 22939629]; TMPO (BioGRID) [PMID 28902428]; TNFRSF10D (IntAct/BioGRID) [PMID 17353931]; TOE1 (IntAct/BioGRID) [PMID 22365833]; TOP1 (BioGRID/HPRD) [PMID 15848144]; TOP2A (HPRD) [PMID 15848144]; TP53 (BioGRID) [PMID 32807901]; TPBG (BioGRID) [PMID 22939629]; TRA2A (BioGRID) [PMID 22939629]; TRAF7 (BioGRID) [PMID 35271311]; TRAP1 (HPRD) [PMID 12234937]; TRIM25 (BioGRID) [PMID 29117863]; TRIM28 (BioGRID/HPRD) [PMID 11013263, 35831314]; TRIM32 (BioGRID) [PMID 33961781]; TRIM37 (BioGRID) [PMID 32908313]; TRIM50 (BioGRID) [PMID 28431233].
SF3B3 interacts with TRIM55 (BioGRID) [PMID 22939629]; TRIM67 (BioGRID) [PMID 36215168]; TRMT44 (BioGRID) [PMID 33961781]; TRRAP (BioGRID/HPRD) [PMID 11406595, 11564863, 12601814, 35271311]; TTC33 (BioGRID) [PMID 35271311]; TUBA1A (IntAct/BioGRID) [PMID 27291054, 33961781]; TUBA1C (BioGRID) [PMID 33961781]; TUBA4A (BioGRID) [PMID 33961781]; TUBB (BioGRID) [PMID 22939629, 33961781]; TUBB3 (IntAct) [PMID 27291054]; TXNRD1 (BioGRID) [PMID 22939629]; U2AF1 (BioGRID) [PMID 22939629]; U2AF2 (BioGRID) [PMID 22939629, 26641092, 27720643, 35271311, 35831314]; U2SURP (BioGRID/HPRD) [PMID 12234937, 35271311, 35831314]; UBE2M (BioGRID) [PMID 28581483]; UBE3A (BioGRID) [PMID 22939629, 29511261]; UFL1 (BioGRID) [PMID 32807901]; UNK (BioGRID) [PMID 25737280]; USP10 (BioGRID) [PMID 26344197]; USP19 (BioGRID) [PMID 33961781]; USP2 (BioGRID) [PMID 33074477]; USP22 (BioGRID) [PMID 35271311]; USP7 (BioGRID) [PMID 25925205, 36243803]; UTP14A (BioGRID) [PMID 22939629]; VCAM1 (IntAct) [PMID 22623428].
SF3B3 interacts with VHL (IntAct) [PMID 32814053]; VIRMA (BioGRID) [PMID 29507755]; VPS33B (BioGRID) [PMID 22939629]; VTN (BioGRID) [PMID 22939629]; WAPL (BioGRID) [PMID 31010829]; WBP4 (IntAct/BioGRID/HPRD) [PMID 16055720]; WDR18 (BioGRID) [PMID 22939629]; WDR59 (BioGRID) [PMID 33961781]; WDR6 (BioGRID) [PMID 33961781]; WDR76 (BioGRID) [PMID 31353912]; WDR81 (BioGRID) [PMID 33961781]; WRAP53 (BioGRID) [PMID 33961781]; WWOX (IntAct/BioGRID) [PMID 16055720]; WWP2 (BioGRID) [PMID 31048545]; XAB2 (BioGRID) [PMID 26344197, 35831314]; YAP1 (BioGRID) [PMID 25796446]; YBX1 (IntAct/BioGRID) [PMID 22939629, 25497084, 35831314]; YES1 (IntAct/BioGRID) [PMID 31980649]; YWHAG (IntAct/BioGRID/HPRD) [PMID 15324660, 17353931]; YWHAZ (IntAct) [PMID 15161933]; ZBTB2 (BioGRID) [PMID 33301849]; ZC3H18 (BioGRID) [PMID 22939629, 29298432]; ZNF579 (IntAct/BioGRID) [PMID 21900206]; ZNF746 (BioGRID) [PMID 25315684]; ZNF830 (IntAct/DIP) [PMID 25599396].
SF3B3 interacts with ZNFX1 (BioGRID) [PMID 33961781]; ZNG1A (BioGRID) [PMID 33961781]; ZNG1C (BioGRID) [PMID 33961781]; ZNRD2 (BioGRID) [PMID 26344197]; ZRANB1 (BioGRID) [PMID 35944360]; ZRSR2 (BioGRID) [PMID 35271311].
SF3B3 is affected by zinc atom (IntAct) [PMID 11564863, 14681455, 15115762, 18206972, 18250150, 18936164 and 8 more].
SF3B3 is in a complex with ACIN1 (CORUM) [PMID 12226669]; ALYREF (CORUM) [PMID 11991638, 12226669]; AQR (CORUM) [PMID 11991638, 12226669]; ATXN7 (IntAct/CORUM) [PMID 9603525, 10373431, 10591645, 11564863, 12601814, 14681455 and 13 more]; ATXN7L3 (IntAct) [PMID 11564863, 14681455, 15115762, 18206972, 18250150, 18936164 and 8 more]; BCAS2 (CORUM) [PMID 12226669]; BUD13 (IntAct/CORUM) [PMID 12226669, 14681455, 30765414, 31744343]; BUD31 (CORUM) [PMID 12226669]; CACTIN (CORUM) [PMID 11991638, 12226669]; CD2BP2 (CORUM) [PMID 12226669]; CDC40 (CORUM) [PMID 11991638, 12226669]; CDC5L (CORUM) [PMID 11991638, 12226669]; CDK12 (CORUM) [PMID 12226669]; CFAP20 (CORUM) [PMID 12226669]; CHERP (CORUM) [PMID 12234937]; CIRBP (CORUM) [PMID 12226669]; CPSF6 (CORUM) [PMID 12226669]; CRNKL1 (CORUM) [PMID 11991638, 12226669]; CTNNBL1 (CORUM) [PMID 12226669]; CWC15 (CORUM) [PMID 11991638, 12226669]; CWC22 (CORUM) [PMID 11991638, 12226669]; CWC27 (CORUM) [PMID 11991638]; DDX17 (CORUM) [PMID 12226669]; DDX23 (CORUM) [PMID 11991638, 12226669]; DDX39B (CORUM) [PMID 12226669].
SF3B3 is in a complex with DDX3X (CORUM) [PMID 12226669]; DDX41 (CORUM) [PMID 11991638, 12226669]; DDX42 (CORUM) [PMID 12234937]; DDX46 (IntAct/CORUM) [PMID 12226669, 12234937, 14681455, 30765414, 31744343]; DDX5 (CORUM) [PMID 11991638, 12226669]; DHX15 (CORUM) [PMID 12226669, 12234937, 15146077]; DHX16 (CORUM) [PMID 12226669]; DHX35 (CORUM) [PMID 11991638]; DHX38 (CORUM) [PMID 11991638, 12226669]; DHX8 (CORUM) [PMID 11991638, 12226669]; DHX9 (CORUM) [PMID 12226669]; DNAJC8 (CORUM) [PMID 12226669, 12234937]; EFTUD2 (CORUM) [PMID 11991638, 12226669]; EIF4A3 (CORUM) [PMID 11991638, 12226669]; ENY2 (IntAct) [PMID 11564863, 14681455, 15115762, 18206972, 18250150, 18936164 and 8 more]; ESS2 (CORUM) [PMID 11991638, 12226669]; FRG1 (CORUM) [PMID 11991638]; GPATCH1 (CORUM) [PMID 11991638]; HDAC3 (CORUM) [PMID 11013263]; HMG20B (CORUM) [PMID 12234937]; HNRNPA1 (CORUM) [PMID 11991638]; HNRNPA2B1 (CORUM) [PMID 11991638]; HNRNPA3 (CORUM) [PMID 11991638]; HNRNPC (CORUM) [PMID 11991638]; HNRNPF (CORUM) [PMID 11991638].
SF3B3 is in a complex with HNRNPH1 (CORUM) [PMID 11991638]; HNRNPK (CORUM) [PMID 11991638]; HNRNPM (CORUM) [PMID 11991638]; HNRNPR (CORUM) [PMID 11991638]; HNRNPU (CORUM) [PMID 11991638]; HSPD1 (CORUM) [PMID 12234937]; HTATSF1 (IntAct/CORUM) [PMID 12226669, 14681455, 30765414, 31744343]; IGF2BP3 (CORUM) [PMID 12226669]; IK (CORUM) [PMID 12226669]; ISY1 (CORUM) [PMID 11991638, 12226669]; KAT2A (IntAct/CORUM) [PMID 9603525, 10373431, 10591645, 11564863, 12601814, 14681455 and 13 more]; KAT2B (IntAct) [PMID 11564863, 14681455, 15115762, 18206972, 18250150, 18936164 and 8 more]; LSM2 (CORUM) [PMID 11991638, 12226669]; LSM3 (CORUM) [PMID 11991638, 12226669]; LSM4 (CORUM) [PMID 12226669]; LSM6 (CORUM) [PMID 12226669]; LSM7 (CORUM) [PMID 12226669]; LUC7L3 (CORUM) [PMID 12226669]; MAGOH (CORUM) [PMID 11991638, 12226669]; MFAP1 (CORUM) [PMID 12226669]; MOV10 (CORUM) [PMID 12226669]; MTREX (CORUM) [PMID 11991638, 12226669]; NCBP1 (CORUM) [PMID 12226669]; NCBP2 (CORUM) [PMID 12226669]; NCOR1 (CORUM) [PMID 11013263].
SF3B3 is in a complex with NUDT21 (CORUM) [PMID 12226669]; PABPC1 (CORUM) [PMID 11991638, 12226669]; PAXBP1 (CORUM) [PMID 12226669]; PDCD7 (CORUM) [PMID 15146077]; PHF5A (IntAct/CORUM) [PMID 12234937, 14681455, 27720643, 30765414, 31744343, 32140746]; PLRG1 (CORUM) [PMID 11991638, 12226669]; PNN (CORUM) [PMID 11991638]; PPIE (CORUM) [PMID 11991638, 12226669]; PPIH (CORUM) [PMID 12226669]; PPIL1 (CORUM) [PMID 11991638, 12226669]; PPIL2 (CORUM) [PMID 12226669]; PPIL3 (CORUM) [PMID 11991638, 12226669]; PPM1G (CORUM) [PMID 12226669]; PPWD1 (CORUM) [PMID 11991638, 12226669]; PRP4K (CORUM) [PMID 11991638, 12226669]; PRPF18 (CORUM) [PMID 12226669]; PRPF19 (CORUM) [PMID 11991638, 12226669]; PRPF3 (CORUM) [PMID 12226669]; PRPF31 (CORUM) [PMID 12226669]; PRPF4 (CORUM) [PMID 12226669]; PRPF40A (CORUM) [PMID 12226669]; PRPF6 (CORUM) [PMID 11991638, 12226669]; PRPF8 (CORUM) [PMID 11991638, 12226669, 15146077]; PUF60 (CORUM) [PMID 12226669, 12234937]; RALY (CORUM) [PMID 11991638].
SF3B3 is in a complex with RBM15 (CORUM) [PMID 12226669]; RBM17 (CORUM) [PMID 12226669, 12234937]; RBM22 (CORUM) [PMID 11991638, 12226669]; RBM25 (CORUM) [PMID 12226669]; RBM39 (CORUM) [PMID 12226669]; RBM8A (CORUM) [PMID 11991638, 12226669]; RBMX (CORUM) [PMID 11991638]; RBMX2 (IntAct) [PMID 14681455, 30765414, 31744343]; RNPC3 (CORUM) [PMID 15146077]; RNPS1 (CORUM) [PMID 12226669]; SART1 (CORUM) [PMID 11991638, 12226669]; SF1 (CORUM) [PMID 12226669]; SF3A1 (IntAct/CORUM) [PMID 11013263, 11991638, 12226669, 12234937, 14681455, 30765414 and 1 more]; SF3A2 (IntAct/CORUM) [PMID 11991638, 12226669, 12234937, 14681455, 30765414, 31744343]; SF3A3 (IntAct/CORUM) [PMID 11991638, 12226669, 12234937, 14681455, 30765414, 31744343]; SF3B1 (IntAct/CORUM) [PMID 11991638, 12226669, 12234937, 14681455, 15146077, 27720643 and 3 more]; SF3B2 (IntAct/CORUM) [PMID 11991638, 12226669, 12234937, 14681455, 15146077, 27720643 and 3 more]; SF3B4 (IntAct/CORUM) [PMID 12226669, 12234937, 14681455, 15146077, 27720643, 30765414 and 2 more]; SF3B5 (IntAct/CORUM) [PMID 11564863, 12234937, 14681455, 15115762, 15146077, 18206972 and 13 more]; SF3B6 (IntAct/CORUM) [PMID 12226669, 12234937, 14681455, 15146077, 27720643, 30765414 and 2 more]; SGF29 (IntAct) [PMID 11564863, 14681455, 15115762, 18206972, 18250150, 18936164 and 8 more]; SLU7 (CORUM) [PMID 11991638, 12226669]; SMARCA4 (CORUM) [PMID 11013263]; SMARCB1 (CORUM) [PMID 11013263]; SMARCC1 (CORUM) [PMID 11013263].
SF3B3 is in a complex with SMARCC2 (CORUM) [PMID 11013263]; SMNDC1 (CORUM) [PMID 12226669, 12234937]; SMU1 (CORUM) [PMID 12226669]; SNIP1 (IntAct) [PMID 14681455, 30765414, 31744343]; SNRNP200 (CORUM) [PMID 11991638, 12226669]; SNRNP25 (CORUM) [PMID 15146077]; SNRNP27 (CORUM) [PMID 12226669]; SNRNP35 (CORUM) [PMID 15146077]; SNRNP40 (CORUM) [PMID 11991638, 12226669]; SNRNP48 (CORUM) [PMID 15146077]; SNRNP70 (CORUM) [PMID 12226669]; SNRPA (CORUM) [PMID 12226669]; SNRPA1 (IntAct/CORUM) [PMID 11991638, 12226669, 12234937, 14681455, 30765414, 31744343]; SNRPB (IntAct/CORUM) [PMID 11991638, 12226669, 12234937, 14681455, 15146077, 30765414 and 1 more]; SNRPB2 (IntAct/CORUM) [PMID 11991638, 12226669, 12234937, 14681455, 30765414, 31744343]; SNRPC (CORUM) [PMID 12226669]; SNRPD1 (IntAct/CORUM) [PMID 11991638, 12226669, 12234937, 14681455, 15146077, 30765414 and 1 more]; SNRPD2 (IntAct/CORUM) [PMID 11991638, 12226669, 12234937, 14681455, 15146077, 30765414 and 1 more]; SNRPD3 (IntAct/CORUM) [PMID 11991638, 12226669, 12234937, 14681455, 15146077, 30765414 and 1 more]; SNRPE (IntAct/CORUM) [PMID 11991638, 12226669, 12234937, 14681455, 15146077, 30765414 and 1 more]; SNRPF (IntAct/CORUM) [PMID 11991638, 12226669, 12234937, 14681455, 15146077, 30765414 and 1 more]; SNRPG (IntAct/CORUM) [PMID 11991638, 12226669, 12234937, 14681455, 15146077, 30765414 and 1 more]; SNU13 (CORUM) [PMID 12226669]; SNW1 (CORUM) [PMID 11991638, 12226669]; SPEN (CORUM) [PMID 12226669].
SF3B3 is in a complex with SRCAP (CORUM) [PMID 11013263]; SRRM1 (CORUM) [PMID 11991638, 12226669]; SRRM2 (CORUM) [PMID 11991638, 12226669]; SRRT (CORUM) [PMID 12226669]; SRSF1 (CORUM) [PMID 11991638, 12226669, 12234937]; SRSF11 (CORUM) [PMID 12226669]; SRSF2 (CORUM) [PMID 12226669]; SRSF3 (CORUM) [PMID 12226669]; SRSF4 (CORUM) [PMID 12226669]; SRSF5 (CORUM) [PMID 12226669]; SRSF6 (CORUM) [PMID 12226669]; SRSF7 (CORUM) [PMID 12226669]; SRSF9 (CORUM) [PMID 12226669]; SUPT20H (IntAct) [PMID 11564863, 14681455, 15115762, 18206972, 18250150, 18936164 and 8 more]; SUPT3H (IntAct/CORUM) [PMID 9603525, 10373431, 10591645, 11564863, 12601814, 14681455 and 13 more]; SUPT7L (IntAct/CORUM) [PMID 11564863, 14681455, 15115762, 18206972, 18250150, 18936164 and 8 more]; SYF2 (CORUM) [PMID 11991638, 12226669]; SYNCRIP (CORUM) [PMID 11991638]; TADA1 (IntAct/CORUM) [PMID 11564863, 14681455, 15115762, 18206972, 18250150, 18936164 and 8 more]; TADA2B (IntAct) [PMID 11564863, 14681455, 15115762, 18206972, 18250150, 18936164 and 8 more]; TADA3 (IntAct/CORUM) [PMID 9603525, 10373431, 10591645, 11564863, 12601814, 14681455 and 13 more]; TAF10 (IntAct/CORUM) [PMID 9603525, 10373431, 10591645, 11564863, 12601814, 14681455 and 13 more]; TAF12 (IntAct/CORUM) [PMID 9603525, 10373431, 10591645, 11564863, 12601814, 14681455 and 13 more]; TAF13 (CORUM) [PMID 10591645]; TAF2 (CORUM) [PMID 9603525, 10373431, 10591645, 12601814, 15115762, 15899866].
SF3B3 is in a complex with TAF4 (CORUM) [PMID 9603525, 10373431, 10591645, 12601814, 15115762, 15899866]; TAF5 (CORUM) [PMID 9603525, 10373431, 10591645, 12601814, 15115762, 15899866]; TAF5L (IntAct/CORUM) [PMID 9603525, 10373431, 10591645, 11564863, 12601814, 14681455 and 13 more]; TAF6 (CORUM) [PMID 9603525, 10373431, 10591645, 12601814, 15115762, 15899866]; TAF6L (IntAct/CORUM) [PMID 9603525, 10373431, 10591645, 11564863, 12601814, 14681455 and 13 more]; TAF7 (CORUM) [PMID 9603525, 10373431, 10591645, 12601814, 15115762, 15899866]; TAF9 (IntAct/CORUM) [PMID 9603525, 10373431, 10591645, 11564863, 12601814, 14681455 and 13 more]; TAF9B (CORUM) [PMID 15899866]; TCERG1 (CORUM) [PMID 12226669]; TFIP11 (CORUM) [PMID 11991638, 12226669]; THOC1 (CORUM) [PMID 12226669]; THOC2 (CORUM) [PMID 12226669]; THOC3 (CORUM) [PMID 12226669]; THOC5 (CORUM) [PMID 12226669]; THOC6 (CORUM) [PMID 12226669]; THOC7 (CORUM) [PMID 12226669]; TRA2B (CORUM) [PMID 12226669]; TRAP1 (CORUM) [PMID 12234937]; TRIM28 (CORUM) [PMID 11013263]; TRIR (CORUM) [PMID 12226669]; TRRAP (IntAct/CORUM) [PMID 9603525, 10373431, 10591645, 11564863, 12601814, 14681455 and 13 more]; TXNL4A (CORUM) [PMID 12226669]; U2AF1 (CORUM) [PMID 11991638, 12226669, 12234937]; U2AF2 (CORUM) [PMID 12226669, 12234937]; U2SURP (CORUM) [PMID 12226669, 12234937].
SF3B3 is in a complex with USP22 (IntAct) [PMID 11564863, 14681455, 15115762, 18206972, 18250150, 18936164 and 8 more]; USP39 (CORUM) [PMID 12226669]; VIRMA (CORUM) [PMID 12226669]; WBP11 (CORUM) [PMID 12226669]; WDR83 (CORUM) [PMID 11991638]; WTAP (CORUM) [PMID 12226669]; XAB2 (CORUM) [PMID 11991638, 12226669]; YBX1 (CORUM) [PMID 15146077]; ZCCHC8 (CORUM) [PMID 11991638]; ZCRB1 (CORUM) [PMID 15146077]; ZMAT5 (CORUM) [PMID 15146077]; ZNF207 (CORUM) [PMID 12226669]; ZRSR2 (CORUM) [PMID 15146077].